# Macrophage, Spinal cord

Organism: Homo sapiens
Source: CellMarker 2.0
Tissue: Spinal cord
Condition: normal

Marker genes (1):
- CD68 (CD68 molecule): experiment (PMID 34824203)

Cell Ontology: CL:0000235
Papers: Interrogation of the microenvironmental landscape in spinal ependymomas reveals dual functions of tumor-associated macrophages. Nature communications 2021 (PMID 34824203)
